Factor: ZNF76 (zinc finger protein 76) (part 3 of 3)
Species: Homo sapiens
Database: GTRD 20.06
Method: at least one ChIP-seq meta-cluster of the factor in the promoter, -1000 to +100 bp from the transcription start site

Bound genes, continued:
PPP1R2, PPP1R26-AS1, PPP1R35, PPP1R37, PPP1R3D, PPP1R3E, PPP1R3F, PPP1R7, PPP1R8, PPP2CB, PPP2R1A, PPP2R2D, PPP2R3B, PPP2R3C, PPP2R5B, PPP2R5C, PPP3CB, PPP3CB-AS1, PPP3CC, PPP4R3A, PPP4R3B, PPP4R3B-DT, PPP5D1P, PPP6C, PPP6R1,
PPRC1, PPTC7, PQBP1, PRADC1, PRAF2, PRANCR, PRCC, PRDM15, PRDM5, PRDM6-AS1, PRDX5, PREPL, PRH1, PRH1-PRR4, PRICKLE1, PRICKLE2, PRICKLE3, PRIM1, PRKAA2, PRKAB1, PRKAB2, PRKACA, PRKCH, PRKCH-AS1, PRKCI,
PRKCQ-AS1, PRKCSH, PRKD3, PRKD3-DT, PRKDC, PRKN, PRKRA, PRKRIP1, PRMT3, PRMT5, PRMT5-DT, PRMT6, PRMT7, PROCA1, PRORP, PROSER3, PROX1, PRPF18, PRPF19, PRPF31, PRPF38B, PRPF4, PRPF8, PRPSAP1, PRR11,
PRR12, PRR13, PRR14, PRR15, PRR3, PRR4, PRR5L, PRRG2, PRUNE1, PSAT1, PSCA, PSD, PSD3, PSENEN, PSIP1, PSMA1, PSMA2, PSMA3, PSMA5, PSMB1, PSMB3, PSMB4, PSMB5, PSMB6, PSMB8,
PSMB9, PSMC2, PSMC3, PSMC4, PSMC6, PSMD1, PSMD10, PSMD11, PSMD12, PSMD13, PSMD2, PSMD3, PSMD4, PSMD6, PSMD7, PSMD7-DT, PSMD8, PSME3, PSME3IP1, PSMF1, PSMG1, PSMG2, PSMG4, PSPH, PSRC1,
PSTK, PTBP1, PTCD1, PTCD2, PTCD3, PTDSS2, PTGER4, PTGES2, PTGES2-DT, PTGES3, PTGES3L, PTGES3L-AARSD1, PTGR1, PTK2B, PTK6, PTMA, PTMS, PTOV1, PTOV1-AS1, PTP4A1, PTPA, PTPMT1, PTPN11, PTPN12, PTPN18,
PTPN23, PTPN23-DT, PTPRF, PTPRG, PTPRO, PTRH1, PTRHD1, PUM1, PUM2, PURB, PURG, PUS1, PUS10, PUS3, PVALEF, PWP1, PXMP4, PXT1, PYCR2, PYGB, PYGO1, PYURF, QARS1, QNG1, QPRT,
QRICH1, QRSL1, QSER1, QTGAL, QTRT1, QTRT2, R3HCC1, R3HCC1L, R3HDM1, RAB11A, RAB11FIP3, RAB13, RAB18, RAB1A, RAB1B, RAB29, RAB2B, RAB30, RAB30-DT, RAB31, RAB3A, RAB3C, RAB3GAP1, RAB40C, RAB5A,
RAB5C, RAB6A, RAB7A, RAB8B, RABAC1, RABGEF1, RABL6, RACGAP1, RACK1, RAD1, RAD17, RAD18, RAD23A, RAD50, RAD51, RAD51AP1, RAD51B, RAD52, RAD54L, RAD9A, RAD9B, RAE1, RAF1, RALBP1, RALGAPA2,
RALGAPB, RAMAC, RANBP1, RANBP10, RANBP2, RANBP3, RANBP3-DT, RANBP9, RANGAP1, RAP1GDS1, RAP2A, RARA, RARB, RARS1, RARS2, RASAL2, RASAL2-AS1, RASSF1, RAVER1, RB1, RB1-DT, RB1CC1, RBAK, RBAK-RBAKDN, RBBP4,
RBBP5, RBBP6, RBBP8, RBBP9, RBFOX2, RBFOX3, RBL1, RBL2, RBM10, RBM12B-DT, RBM17, RBM22, RBM25, RBM26, RBM26-AS1, RBM27, RBM27-POU4F3, RBM28, RBM33, RBM33-DT, RBM34, RBM39, RBM41, RBM42, RBM48,
RBM4B, RBM5, RBM6, RBM8A, RBPJ, RBPMS, RBPMS-AS1, RBSN, RC3H1-DT, RC3H2, RCAN1, RCAN3, RCBTB2, RCC1, RCHY1, RCOR1, RDH10, RDH11, RDH14, RDM1P5, RDX, RECQL, RECQL5, REEP4, REEP5,
REEP6, REL, REL-DT, RELL2, REPIN1, REPS1, RERE, RETSAT, REX1BD, REXO1, REXO2, REXO4, REXO5, RFC3, RFC4, RFFL, RFNG, RFX1, RFXANK, RGMA, RGMB, RGS5, RGS9BP, RHBDD3, RHOA,
RHOBTB2, RHOBTB3, RHOC, RHOF, RHPN1-AS1, RIBC1, RIC8A, RIC8B, RIDA, RIF1, RIMOC1, RIMS2, RING1, RINT1, RIOX1, RIPPLY2, RIT1, RITA1, RLF, RLIG1, RLIM, RMC1, RMDN3, RMND1, RMP24,
RMP64, RN7SK, RN7SKP114, RN7SL1, RN7SL521P, RN7SL832P, RNA5SP21, RNA5SP470, RNASEH2A, RNASEH2B, RNASEH2C, RNASEK, RNASEK-C17orf49, RND3, RNF10, RNF113A, RNF115, RNF121, RNF126, RNF141, RNF144B, RNF145, RNF150, RNF166, RNF167,
RNF168, RNF187, RNF19A, RNF2, RNF207, RNF213-AS1, RNF216, RNF220, RNF24, RNF34, RNF4, RNF43, RNF44, RNF6, RNFT1-DT, RNFT2, RNGTT, RNMT, RNPC3, RNPC3-DT, RNPS1, RNU1-1, RNU1-2, RNU11, RNU12,
RNU4-1, RNU4-2, RNU4ATAC, RNU5A-1, RNU5A-8P, RNU5B-1, RNU5D-1, RNU5E-1, RNU5E-4P, RNU5E-6P, RNU5F-1, RNU6-1, RNU6-1276P, RNU6-2, RNU6-7, RNU6-8, RNU6-859P, RNU6-9, RNU6-92P, RNU7-27P, RNVU1-14, RNVU1-15, RNVU1-2, RNVU1-21, RNVU1-22,
RNVU1-23, RNVU1-27, RNVU1-28, RNVU1-2A, RNVU1-3, RNVU1-34, RNVU1-4, RNVU1-6, RNY1, RNY3, RNY4, RO60, ROBO1, ROR2, RORA-AS1, ROSSALIND, RPA2, RPA3, RPAIN, RPAP1, RPAP3, RPE, RPF2, RPGRIP1L, RPIA,
RPL10A, RPL11, RPL12, RPL13, RPL13A, RPL14, RPL15, RPL17, RPL17-C18orf32, RPL18, RPL18A, RPL22, RPL22L1, RPL23, RPL23A, RPL23AP79, RPL24, RPL26, RPL27, RPL29, RPL30, RPL31, RPL32, RPL32P3, RPL35A,
RPL36, RPL36A, RPL36A-HNRNPH2, RPL37, RPL38, RPL41, RPL5, RPL6, RPL7, RPL7A, RPL7L1, RPL8, RPLP0P2, RPLP2, RPN2, RPP14, RPP21, RPP30, RPP40, RPPH1, RPRD1A, RPRD1B, RPRD2, RPRM, RPRML,
RPS11, RPS13, RPS15, RPS15A, RPS16, RPS17, RPS18, RPS19, RPS2, RPS20, RPS23, RPS25, RPS26, RPS27, RPS27A, RPS27L, RPS27P30, RPS28, RPS29, RPS3, RPS3A, RPS4X, RPS6, RPS6KA1, RPS6KA4,
RPS6KB2, RPS7, RPS8, RPSAP31, RPTOR, RPUSD1, RPUSD4, RRAGA, RRAGC-DT, RRAS, RRBP1, RRM1, RRM2B, RRN3, RRN3P1, RRP12, RRP15, RRP1B, RRP7A, RRP7BP, RRS1, RRS1-DT, RSBN1, RSF1, RSPH1,
RSPH1-DT, RSPH3, RSRC1, RSRC2, RSRP1, RTCA, RTEL1, RTEL1-TNFRSF6B, RTF2, RTKN, RTL10, RTL8B, RTL9, RTN4, RTN4IP1, RTTN, RUBCN, RUFY1, RUFY3, RUNDC3B, RUSC1, RUSF1, RUSF1-DT, RWDD1, RWDD2B,
RWDD4, RXFP4, RXRB, S100A10, S100A11, S100A2, S100PBP, S1PR1, SAAL1, SAC3D1, SACK1G, SAFB, SAFB2, SALL2, SAMD11, SAMD12, SAMD13, SAMD14, SAMD4B, SAMM50, SAP130, SAP30, SAP30-DT, SAP30BP, SAR1A,
SAR1B, SARAF, SART1, SART3, SASH1, SASS6, SAT2, SATB1, SAV1, SBK1, SBNO1, SCAF1, SCAF11, SCAF4, SCAMP2, SCAMP3, SCAMP4, SCARNA2, SCFD1, SCFD2, SCN4B, SCN9A, SCO1, SCP2, SCRIB,
SCRN2, SCRN3, SCYL3, SDC1, SDCBP2-AS1, SDCCAG8, SDE2, SDF2, SDF4, SDHAF1, SDHAP3, SDHB, SDHD, SDR39U1, SEC11C, SEC13, SEC1P, SEC22A, SEC22B, SEC23B, SEC23IP, SEC24C, SEC31A, SEC61A1, SEC61B,
SECISBP2L, SEH1L, SEL1L, SELENOH, SELENOI, SELENOO, SELENOS, SELENOW, SEM1, SEMA6A, SEMA6C, SENP6, SENP8, SEPHS1, SEPHS1P6, SEPSECS, SEPTIN1, SEPTIN10, SEPTIN11, SEPTIN2, SEPTIN4-AS1, SEPTIN7P13, SEPTIN7P2, SEPTIN7P9, SEPTIN8,
SERBP1, SERF2, SERINC4, SERPINI1, SERTAD3, SERTAD3-AS1, SESN1, SESN2, SETD1A, SETD1B, SETD2, SETD3, SETD4, SETD5, SETD6, SETD9, SETDB2, SETMAR, SEZ6L2, SF3A1, SF3A3, SF3B1, SF3B2, SF3B3, SF3B4,
SF3B5, SFSWAP, SFT2D2, SFXN5, SGF29, SGMS1, SGO1, SGO2, SGSM2, SGSM3, SGTA, SH2B1, SH2D3A, SH2D4A, SH2D6, SH2D7, SH3BGR, SH3BGRL2, SH3BGRL3, SH3GL2, SH3GLB1, SH3RF2, SHANK2, SHARPIN, SHBG,
SHC4, SHF, SHISA5, SHLD1, SHLD2, SHLD3, SHMT2, SHOC2, SHOX2, SHPK, SHPRH, SIDT2, SIGMAR1, SIKE1, SIL1, SIM2, SIPA1L1-AS1, SIPA1L3, SIRAL1, SIRT1, SIRT2, SIRT3, SIRT4, SIRT5, SIRT6,
SIX5, SKA2, SKA3, SKIC2, SKIC3, SKIC8, SKIDA1, SKP2, SLAIN1, SLC11A2, SLC12A2, SLC12A2-DT, SLC12A5, SLC12A5-AS1, SLC12A6, SLC12A9, SLC12A9-AS1, SLC15A4, SLC16A9, SLC17A5, SLC19A1, SLC1A1, SLC1A3, SLC1A4, SLC1A5,
SLC20A1, SLC20A2, SLC22A4, SLC24A1, SLC24A3, SLC25A10, SLC25A11, SLC25A16, SLC25A19, SLC25A20, SLC25A23, SLC25A27, SLC25A28, SLC25A29, SLC25A32, SLC25A37, SLC25A44, SLC25A45, SLC25A53, SLC25A6, SLC27A4, SLC2A1, SLC2A1-DT, SLC30A5, SLC30A6,
SLC30A6-DT, SLC30A7, SLC31A1, SLC31A2, SLC33A1, SLC33A2, SLC35A1, SLC35A3, SLC35A5, SLC35B1, SLC35B3, SLC35B4, SLC35E1, SLC35E4, SLC35F5, SLC35G2, SLC35H1, SLC37A1, SLC37A3, SLC38A1, SLC38A6, SLC38A7, SLC38A9, SLC39A13, SLC39A3,
SLC39A7, SLC39A9, SLC3A2, SLC40A1, SLC44A1, SLC49A4, SLC4A1AP, SLC4A2, SLC50A1, SLC5A6, SLC66A2, SLC68A1, SLC6A15, SLC6A9, SLC7A6, SLC7A6OS, SLC7A7, SLC8A2, SLC9A1, SLC9A5, SLC9A6, SLC9A8, SLC9B1, SLC9B2, SLC9D1,
SLCO3A1, SLCO5A1, SLF1, SLIT2, SLMAP, SLU7, SLX4IP, SLX9, SMAP2, SMARCAL1, SMARCD1, SMARCD2, SMARCE1, SMC1A, SMC4, SMC5, SMCR8, SMG1, SMG1P1, SMG1P3, SMG5, SMG6, SMG7, SMG7-AS1, SMG8,
SMIM12, SMIM13, SMIM15, SMIM2-AS1, SMIM26, SMIM30, SMPD2, SMPD3, SMPD4, SMUG1, SNAP25, SNAP29, SNAP47, SNAPC3, SNAPC4, SNAPIN, SND1, SNF8, SNHG1, SNHG10, SNHG11, SNHG12, SNHG15, SNHG16, SNHG17,
SNHG19, SNHG21, SNHG29, SNHG3, SNHG32, SNHG4, SNHG7, SNIP1, SNORA13, SNORA14B, SNORA16A, SNORA21, SNORA24B, SNORA38, SNORA78, SNORD118, SNORD12C, SNORD13, SNORD15A, SNORD25, SNORD26, SNORD27, SNORD35B, SNORD42B, SNORD46,
SNORD48, SNORD54, SNORD55, SNORD58B, SNORD60, SNORD95, SNPH, SNRNP25, SNRNP40, SNRNP48, SNRNP70, SNRPA, SNRPA1, SNRPA1-DT, SNRPB, SNRPB2, SNRPC, SNRPD1, SNRPD2, SNRPD3, SNRPE, SNRPF, SNRPF-DT, SNTB1, SNUPN,
SNW1, SNX1, SNX11, SNX12, SNX13, SNX14, SNX16, SNX17, SNX19, SNX25, SNX27, SNX3, SNX33, SNX5, SNX8, SOBP, SOCS2, SOCS2-AS1, SOCS5, SOD2, SON, SOWAHA, SOWAHC, SOX13, SOX6,
SOX8, SP110, SP4, SPACA9, SPAG16, SPAG4, SPAG5, SPAG7, SPAG8, SPAG9, SPAST, SPATA24, SPATA33, SPC25, SPCS2, SPECC1, SPECC1-DT, SPEF1, SPEF2, SPHK2, SPINT2, SPIRE2, SPNS1, SPPL2A, SPPL2B,
SPRED1, SPRED2, SPRING1, SPRY4, SPRYD3, SPRYD4, SPTBN1, SPTLC1, SQSTM1, SRCAP, SRCAP-AS1, SRCIN1, SREK1, SREK1IP1, SRFBP1, SRGAP3, SRP19, SRP68, SRP9, SRPK2, SRPRA, SRPRB, SRRD, SRRM1, SRRM2,
SRRM2-AS1, SRRM3, SRRM5, SRRT, SRSF1, SRSF11, SRSF2, SRSF5, SRSF8, SRSF9, SSB, SSBP1, SSNA1, SSR2, SSR3, SSR4, SSU72, SSU72-AS1, ST3GAL2, ST3GAL3, ST7-AS1, ST7-OT4, ST7L, STAG3L3, STAG3L4,
STAG3L5P, STAM, STAM-DT, STAM2, STARD10, STARD3, STAT1, STAT2, STAT3, STAT6, STAU1, STC2, STEEP1, STIL, STIM1, STIM1-AS1, STIP1, STK10, STK24, STK25, STK33, STK40, STMN1, STMN3, STMP1,
STN1, STOML1, STOML2, STOX2, STRADB, STRAP, STRIP1, STRN, STRN3, STRN4, STUM, STX10, STX12, STX16, STX16-NPEPL1, STX18, STX18-AS1, STX4, STX6, STXBP1, STXBP3, STXBP4, STXBP5-AS1, SUCLG1, SUCO,
SUGCT, SUGP1, SUGT1, SUGT1-DT, SUGT1P3, SUGT1P4-STRA6LP, SUGT1P4-STRA6LP-CCDC180, SUMO1, SUPT3H, SUPT4H1, SUPT5H, SUPT6H, SUPT7L, SUPV3L1, SURF2, SUSD4, SUV39H1, SUV39H2, SUZ12, SVIL-AS1, SWI5, SWT1, SYAP1, SYBU, SYCE3,
SYCP2, SYF2, SYMPK, SYN1, SYNCRIP, SYNGAP1, SYNGR4, SYNJ1, SYNJ2BP, SYNJ2BP-COX16, SYNM, SYNRG, SYS1, SYS1-DBNDD2, SYT3, SYVN1, SZRD1, SZT2, TAB1, TAB2, TAC1, TACC3, TACO1, TACR1, TADA2A,
TADA3, TAF1, TAF11, TAF12, TAF13, TAF15, TAF1D, TAF3, TAF6, TAF8, TAF9, TAFA2, TAFAZZIN, TAGAP-AS1, TALDO1, TANC1, TANGO6, TAOK1, TARBP2, TARDBP, TARS1, TARS2, TAS1R1, TASOR, TASOR2,
TATDN1, TATDN3, TAX1BP3, TBC1D10B, TBC1D13, TBC1D15, TBC1D16, TBC1D17, TBC1D19, TBC1D2, TBC1D22A, TBC1D23, TBC1D24, TBC1D2B, TBC1D30, TBC1D31, TBC1D5, TBC1D8B, TBC1D9, TBCB, TBCD, TBK1, TBL3, TBP, TBPL1,
TBX6, TCEA1, TCEA2, TCEANC2, TCERG1, TCF12, TCF3, TCF4, TCHP, TCOF1, TCP1, TCP11L1, TCP11L2, TCTA, TCTN1, TDG, TDP1, TDRKH, TDRKH-AS1, TEAD2, TEAD4, TECPR2, TEDC2, TEDC2-AS1, TEF,
TEFM, TENM4, TENT5A, TERF2, TESC, TEX19, TEX30, TEX38, TFAM, TFAP4, TFCP2, TFDP1, TFEB, TFG, TFIP11, TFIP11-DT, TFPT, TFRC, TGDS, TGIF1, TGS1, THAP1, THAP10, THAP11, THAP12,
THAP2, THAP3, THAP4, THAP5, THAP6, THAP7, THAP7-AS1, THBD, THBS3-AS1, THBS4, THEM4, THEM6, THG1L, THOC1, THOC2, THOC3, THOC6, THOP1, THRAP3, THSD1, THTPA, THUMPD1, THUMPD3, THUMPD3-AS1, THYN1,
TIAL1, TIAM1, TIGD4, TIGD6, TIMM10, TIMM13, TIMM17A, TIMM17B, TIMM21, TIMM22, TIMM29, TIMM8A, TIMM8B, TIMM9, TIMMDC1, TIPARP, TIPRL, TJAP1, TJP2, TJP3, TK1, TK2, TKFC, TLCD1, TLCD3B,
TLE4, TLE6, TLK1, TLN1, TLX1, TLX1NB, TLX3, TM2D3, TM4SF19-AS1, TM9SF1, TM9SF2, TM9SF4, TMBIM4, TMBIM6, TMC4, TMC5, TMCC1, TMCC1-DT, TMCC2, TMED1, TMED10, TMED3, TMED5, TMED7, TMED7-TICAM2,
TMED9, TMEM101, TMEM102, TMEM106C, TMEM109, TMEM11, TMEM11-DT, TMEM115, TMEM116, TMEM121, TMEM121B, TMEM126A, TMEM126B, TMEM127, TMEM129, TMEM131, TMEM132E-DT, TMEM135, TMEM138, TMEM143, TMEM144, TMEM147, TMEM147-AS1, TMEM150A, TMEM160,
TMEM161A, TMEM167A, TMEM167B, TMEM167B-DT, TMEM170A, TMEM177, TMEM186, TMEM198B, TMEM208, TMEM214, TMEM222, TMEM230, TMEM231, TMEM234, TMEM242, TMEM245, TMEM248, TMEM254, TMEM258, TMEM259, TMEM260, TMEM263, TMEM267, TMEM33, TMEM41A,
TMEM43, TMEM44, TMEM52, TMEM59, TMEM59L, TMEM62, TMEM63A, TMEM63C, TMEM67, TMEM68, TMEM69, TMEM70, TMEM74, TMEM79, TMEM80, TMEM87A, TMEM87B, TMEM8B, TMEM9, TMEM91, TMEM94, TMEM98, TMOD3, TMT1B, TMTC2,
TMTC3, TMTC4, TMUB1, TMUB2, TMX3, TNFAIP1, TNFAIP8, TNFRSF9, TNKS2, TNKS2-DT, TNNT1, TNPO1, TNPO2, TNPO3, TNRC6B, TOB2, TOE1, TOGARAM1, TOM1L2, TOMM20, TOMM40, TOMM40L, TOMM6, TONSL, TOP3A,
TOP3B, TOR1A, TOR1AIP1, TOR1AIP2, TOR1B, TOR2A, TOX4, TP53, TP53BP2, TP53I3, TP53TG5, TPD52, TPD52L2, TPGS1, TPGS2, TPI1P2, TPM3, TPM4, TPPP, TPR, TPRA1, TPRG1L, TPRN, TPST1, TPX2,
TRABD, TRABD2B, TRAF7, TRAK2, TRAP1, TRAPPC1, TRAPPC10, TRAPPC11, TRAPPC13, TRAPPC2B, TRAPPC3, TRAPPC4, TRAPPC6B, TRAPPC8, TRBV8-1, TRCR1, TRDMT1, TRIAP1, TRIB3, TRIM14, TRIM16, TRIM16L, TRIM2, TRIM23, TRIM25,
TRIM28, TRIM33, TRIM35, TRIM39, TRIM4, TRIM41, TRIM44, TRIM46, TRIM52, TRIM56, TRIM68, TRIM7, TRIOBP, TRIP10, TRIP11, TRIP12, TRIP13, TRIP4, TRIQK, TRIR, TRMT1, TRMT10A, TRMT10B, TRMT10C, TRMT11,
TRMT112, TRMT13, TRMT1L, TRMT2A, TRMT44, TRMT5, TRMT61A, TRMT61B, TRMU, TRNAU1AP, TROAP, TRPC4AP, TRUB1, TRUB2, TSACC, TSC1, TSC2, TSC22D1, TSC22D2, TSC22D4, TSEN15, TSEN34, TSGA10, TSHZ2, TSLIG1,
TSLIG2, TSLIG3B, TSNARE1, TSNAX, TSNAX-DISC1, TSNAX-DT, TSNAXIP1, TSPAN17, TSPAN3, TSPAN31, TSPAN4, TSR1, TSR3, TSSC4, TSSK6, TSTD2, TTBK1, TTBK2, TTC1, TTC12, TTC12-DT, TTC13, TTC16, TTC19, TTC23,
TTC23L, TTC23L-AS1, TTC27, TTC28, TTC3, TTC31, TTC33, TTC39C-AS1, TTC4, TTC8, TTC9B, TTF2, TTI1, TTI2, TTLL1, TTLL11, TTLL12, TTLL13, TTLL4, TTYH2, TUBA1B, TUBA3FP, TUBB, TUBB2B, TUBB4B,
TUBGCP3, TUBGCP5, TUBGCP6, TUFM, TULP4, TUSC2, TUT1, TUT4, TUT7, TVP23B, TVP23C, TVP23C-CDRT4, TWF1, TXLNA, TXLNG, TXN2, TXNDC12, TXNDC15, TXNDC16, TXNDC17, TXNDC5, TXNDC9, TXNL1, TXNL4B, TXNRD2,
TYK2, TYMS, TYSND1, TYW1, TYW3, TYW5, TZMP1, U2AF1L4, U2SURP, U2SURP-AS1, UBA1, UBA2, UBA3, UBA52, UBA6, UBA6-DT, UBAC1, UBALD1, UBAP2, UBAP2L, UBB, UBC, UBE2A, UBE2D1, UBE2D2,
UBE2D3, UBE2D4, UBE2E1, UBE2F, UBE2F-SCLY, UBE2G1, UBE2H, UBE2I, UBE2L3, UBE2N, UBE2Q1, UBE2R2, UBE2S, UBE2V1, UBE2Z, UBE3A, UBE3B, UBE3C, UBE3D, UBE4A, UBE4B, UBFD1, UBIAD1, UBL5, UBL7,
UBL7-DT, UBN1, UBOX5, UBP1, UBQLN1, UBQLN1-AS1, UBQLN4, UBR1, UBR2, UBR4, UBTD1, UBTD2, UBTF, UBXN1, UBXN11, UBXN4, UBXN6, UBXN7, UCHL5, UCK1, UCKL1, UCP2, UEVLD, UFC1, UFD1,
UFD1-AS1, UFSP1, UFSP2, UGGT1, UGP2, UHMK1, ULK4, UMAD1, UMPS, UNC13B, UNK, UPF3B, UPK2, UQCC2, UQCC4, UQCC6, UQCR10, UQCR11, UQCRB, UQCRB-AS1, UQCRC2, UQCRQ, URB1, URB2, URGCP,
URM1, USE1, USF1, USF2, USP1, USP11, USP12, USP15, USP16, USP19, USP20, USP21, USP22, USP25, USP27X, USP27X-DT, USP28, USP3, USP30, USP31, USP32, USP35, USP37, USP38, USP38-DT,
USP39, USP40, USP42, USP44, USP48, USP5, USP54, USP8, USPL1, UTP11, UTP18, UTP20, UTP3, VAMP2, VAMP4, VAMP7, VAPA, VARS2, VASP, VAT1, VBP1, VCF1, VCPIP1, VDAC2, VEGFA,
VEZT, VGLL4, VIPAS39, VKORC1, VLDLR, VLDLR-AS1, VMA12, VMA22, VOPP1, VPS11, VPS13B, VPS13B-DT, VPS16, VPS25, VPS26A, VPS26B, VPS26C, VPS29, VPS33A, VPS33B, VPS33B-DT, VPS35, VPS35L, VPS37A, VPS37B,
VPS41, VPS45, VPS4B, VPS50, VPS51, VPS52, VPS53, VPS54, VPS72, VPS8, VRK1, VRK3, VTA1, VTI1A, VTI1B, VWA7, VWA8, VWA8-AS1, WAPL, WAPL-DT, WARS1, WASF1, WASF2, WASHC2A, WASHC3,
WASHC4, WASHC5, WBP2, WBP4, WDCP, WDFY1, WDFY2, WDPCP, WDR11, WDR11-DT, WDR12, WDR24, WDR25, WDR26, WDR31, WDR33, WDR35, WDR35-DT, WDR36, WDR43, WDR46, WDR53, WDR55, WDR59, WDR6,
WDR62, WDR7, WDR70, WDR73, WDR74, WDR75, WDR76, WDR81, WDR82, WDR83, WDR83OS, WDR87, WDR89, WDR90, WDTC1, WEE1, WEE2-AS1, WFDC3, WHAMM, WIPF2, WIZ, WNK1, WRAP53, WRAP73, WRN,
WRNIP1, WTAP, WTIP, WWOX, WWTR1, WWTR1-AS1, XIAP, XK, XKR6, XNDC1N, XPO4, XPO6, XPOT, XRCC3, XRN2, XRRA1, XTBD1, XYLB, YAE1, YAE1-DT, YAF2, YARS1, YARS2, YBEY, YBX3,
YIPF2, YIPF6, YJU2, YJU2B, YME1L1, YTHDC1, YTHDF1, YTHDF2, YTHDF3, YWHAB, YWHAG, YY1, YY1AP1, Y_RNA, Z82214.1, Z82244.2, Z82249.1, Z83851.1, Z93241.1, Z98752.4, Z99774.1, ZBED11, ZBED6, ZBED8L, ZBTB1,
ZBTB10, ZBTB11, ZBTB12, ZBTB16, ZBTB17, ZBTB25, ZBTB26, ZBTB35, ZBTB4, ZBTB40, ZBTB41, ZBTB45, ZBTB7A, ZBTB8B, ZC2HC1C, ZC3H10, ZC3H11A, ZC3H15, ZC3H6, ZC3HC1, ZC4H2, ZCCHC10, ZCCHC17, ZCCHC24, ZCCHC4,
ZCCHC8, ZCCHC9, ZCWPW1, ZCWPW2, ZDHHC13, ZDHHC16, ZDHHC17, ZDHHC2, ZDHHC20, ZDHHC21, ZDHHC23, ZDHHC24, ZDHHC5, ZDHHC6, ZEB1, ZEB1-AS1, ZEB2, ZEB2-AS1, ZER1, ZFAND1, ZFAND2A, ZFAND2A-DT, ZFAND4, ZFAND5, ZFAND6,
ZFAS1, ZFC3H1, ZFHX2, ZFHX3, ZFHX4, ZFP1, ZFP14, ZFP2, ZFP28, ZFP28-DT, ZFP30, ZFP37, ZFP64, ZFP69B, ZFP82, ZFP90, ZFP91, ZFPL1, ZFR, ZFTA, ZFX, ZFX-AS1, ZFYVE1, ZFYVE16, ZFYVE19,
ZFYVE21, ZFYVE28, ZFYVE9, ZGPAT, ZHX1, ZIK1, ZKSCAN2, ZKSCAN2-DT, ZKSCAN4, ZKSCAN5, ZKSCAN8, ZMAT5, ZMIZ1, ZMPSTE24, ZMYM1, ZMYM3, ZMYM4, ZMYM5, ZMYM6, ZNF10, ZNF112, ZNF12, ZNF133, ZNF134, ZNF136,
ZNF140, ZNF142, ZNF143, ZNF143-AS1, ZNF146, ZNF148, ZNF155, ZNF16, ZNF165, ZNF169, ZNF17, ZNF174, ZNF175, ZNF180, ZNF181, ZNF184, ZNF185, ZNF189, ZNF19, ZNF195, ZNF2, ZNF200, ZNF202, ZNF205, ZNF207,
ZNF211, ZNF212, ZNF213, ZNF213-AS1, ZNF219, ZNF221, ZNF222, ZNF223, ZNF224, ZNF225, ZNF225-AS1, ZNF226, ZNF227, ZNF229, ZNF230, ZNF230-DT, ZNF232, ZNF232-AS1, ZNF233, ZNF234, ZNF235, ZNF239, ZNF24, ZNF25, ZNF25-DT,
ZNF251, ZNF256, ZNF26, ZNF260, ZNF263, ZNF268, ZNF271P, ZNF274, ZNF277, ZNF280C, ZNF280D, ZNF281, ZNF282, ZNF283, ZNF284, ZNF285, ZNF286A, ZNF286B, ZNF287, ZNF292, ZNF296, ZNF3, ZNF30, ZNF300, ZNF302,
ZNF304, ZNF317, ZNF32, ZNF324, ZNF324B, ZNF326, ZNF329, ZNF331, ZNF333, ZNF334, ZNF335, ZNF337, ZNF33A, ZNF33B, ZNF341, ZNF341-AS1, ZNF343, ZNF345, ZNF350, ZNF354A, ZNF354B, ZNF354C, ZNF358, ZNF37A, ZNF37BP,
ZNF382, ZNF383, ZNF384, ZNF391, ZNF394, ZNF398, ZNF408, ZNF41, ZNF410, ZNF416, ZNF417, ZNF419, ZNF420, ZNF425, ZNF428, ZNF430, ZNF436, ZNF436-AS1, ZNF443, ZNF444, ZNF446, ZNF449, ZNF45, ZNF451, ZNF460,
ZNF460-AS1, ZNF461, ZNF470, ZNF470-DT, ZNF473, ZNF473-AS1, ZNF48, ZNF484, ZNF485, ZNF487, ZNF500, ZNF501, ZNF507, ZNF510, ZNF513, ZNF514, ZNF516-AS1, ZNF518A, ZNF524, ZNF526, ZNF527, ZNF529, ZNF529-AS1, ZNF530, ZNF540,
ZNF542P, ZNF544, ZNF546, ZNF547, ZNF548, ZNF549, ZNF551, ZNF552, ZNF554, ZNF557, ZNF561, ZNF561-AS1, ZNF565, ZNF566, ZNF566-AS1, ZNF567, ZNF568, ZNF569, ZNF56P, ZNF570, ZNF571, ZNF573, ZNF576, ZNF577, ZNF581,
ZNF582, ZNF582-DT, ZNF583, ZNF584, ZNF585A, ZNF585B, ZNF586, ZNF587, ZNF587B, ZNF589, ZNF593, ZNF599, ZNF605, ZNF606, ZNF606-AS1, ZNF607, ZNF609, ZNF613, ZNF614, ZNF615, ZNF623, ZNF624, ZNF625, ZNF628, ZNF629,
ZNF641, ZNF644, ZNF646, ZNF649, ZNF649-AS1, ZNF658, ZNF664, ZNF667, ZNF667-AS1, ZNF668, ZNF674, ZNF674-AS1, ZNF684, ZNF688, ZNF689, ZNF691, ZNF691-DT, ZNF692, ZNF692-DT, ZNF697, ZNF70, ZNF71, ZNF714, ZNF717, ZNF721,
ZNF736, ZNF74, ZNF746, ZNF747, ZNF747-DT, ZNF749, ZNF75D, ZNF76, ZNF764, ZNF767P, ZNF768, ZNF771, ZNF772, ZNF773, ZNF774, ZNF776, ZNF777, ZNF780A, ZNF780B, ZNF782, ZNF784, ZNF786, ZNF787, ZNF79, ZNF790,
ZNF793, ZNF793-AS1, ZNF799, ZNF8, ZNF8-DT, ZNF8-ERVK3-1, ZNF805, ZNF81, ZNF829, ZNF830, ZNF837, ZNF84, ZNF84-DT, ZNF850, ZNF850-DT, ZNF862, ZNF865, ZNF875, ZNF879, ZNF892, ZNFX1, ZNHIT1, ZNHIT6, ZNRD2, ZNRF2,
ZRANB3, ZSCAN12, ZSCAN16-AS1, ZSCAN18, ZSCAN2, ZSCAN20, ZSCAN21, ZSCAN22, ZSCAN25, ZSCAN29, ZSCAN30, ZSCAN32, ZSCAN5A, ZSCAN5A-AS1, ZSWIM2, ZSWIM7, ZSWIM8, ZSWIM9, ZUP1, ZW10, ZWINT, ZYG11A, ZYX, ZZEF1
